GO term: D-amino-acid oxidase activity
Species: Bos taurus
Database: Gene Ontology annotations
Description: Catalysis of the reaction: a D-alpha-amino acid + H2O + O2 = a 2-oxocarboxylate + H2O2 + NH4+.
Identifier: GO:0003884
Parent terms: is a primary methylamine oxidase activity
Child terms with annotated genes: D-aspartate oxidase activity (1); D-glutamate oxidase activity (1)
Aspect: molecular function
Evidence codes: IEA electronic annotation

Genes annotated directly (2):
- DDO (D-aspartate oxidase): enables, IEA
- DAO (D-amino acid oxidase): enables, IEA
